Organism: Caenorhabditis elegans
Source: WormEnrichr library GO Biological Process AutoRIF
Set type: genes linked to the term through PubMed papers that mention both

Genes (47):
- aip-1 (AN1-type domain-containing protein)
- air-1 (Aurora kinase)
- alfa-1 (ALS/FTD Associated gene homolog)
- atn-1 (Alpha-actinin, sarcomeric)
- B0280.11 (Putative tyrosine-protein phosphatase B0280.11)
- cebp-1 (CCAAT/enhancer-binding protein homolog 1)
- ced-1 (Cell death abnormality protein 1)
- ced-10 (Ras-related protein ced-10)
- ced-6 (Cell death protein 6)
- chc-1 (putative clathrin heavy chain 1)
- dbn-1 (DreBriN 1/DreBriN-like (where Drebrin is from Developmentally REgulated BRaIN protein) family homolog)
- dlk-1 (Mitogen-activated protein kinase kinase kinase dlk-1)
- dyn-1 (Dynamin)
- ehbp-1 (EH domain-binding protein 1)
- epn-1 (ENTH domain-containing protein)
- ger-1 (GDP-L-fucose synthase)
- goa-1 (Guanine nucleotide-binding protein G(o) subunit alpha)
- gpa-16 (Guanine nucleotide-binding protein alpha-16 subunit)
- gpr-1 (G-protein regulator 1)
- gpr-2 (G-protein regulator 2)
- hip-1 (STI1 domain-containing protein)
- klp-7 (Kinesin-like protein)
- mec-12 (Detyrosinated tubulin alpha-3 chain)
- mec-7 (Tubulin beta-1 chain)
- mig-2 (Ras-related C3 botulinum toxin substrate 1;Signal recognition particle protein)
- mkk-4 (MAP kinase kinase mkk-4)
- mlc-4 (Myosin regulatory light chain)
- nsy-1 (Mitogen-activated protein kinase kinase kinase nsy-1;mitogen-activated protein kinase kinase kinase)
- pmk-3 (Mitogen-activated protein kinase pmk-3;mitogen-activated protein kinase)
- spd-2 (Spindle-defective protein 2)
- spd-5 (Spindle-defective protein 5)
- tac-1 (Transforming acid coiled-coil-containing protein 1)
- tir-1 (ADP-ribosyl cyclase/cyclic ADP-ribose hydrolase;NAD(+) hydrolase tir-1;Sterile alpha and TIR motif-containing protein 1)
- tpxl-1 (TPX2 domain-containing protein)
- unc-33 (Amidohydrolase-related domain-containing protein;Protein unc-33)
- unc-40 (Netrin receptor unc-40)
- unc-43 (Calcium/calmodulin-dependent protein kinase II association-domain domain-containing protein;Calcium/calmodulin-dependent protein kinase type II)
- unc-5 (Netrin receptor unc-5)
- unc-6 (Netrin unc-6)
- unc-60 (Actin-depolymerizing factor 2)
- unc-73 (CRAL-TRIO domain-containing protein;DH domain-containing protein;Rho guanine nucleotide exchange factor 26;Triple functional domain protein)
- unc-78 (Actin-interacting protein 1)
- unc-87 (Protein unc-87)
- wdr-46 (WD repeat-containing protein 46)
- zyg-12 (Zygote defective protein 12)
- zyg-8 (Serine/threonine-protein kinase zyg-8)
- zyg-9 (Zygote defective protein 9)

Gene list: protein depolymerization (GO:0051261)
